CTCF_WI38_hg19_2 (part 2 of 2)
Homo sapiens, Harmonizome dataset ENCODE Transcription Factor Binding Site Profiles

Set type: transcription factor binding site profile
Association: gene-transcription factor binding site profile associations by binding of transcription factor near transcription start site of gene in cell line
Measurement: transcription factor DNA-binding by ChIP-seq

Genes, continued:
RPL36AL, RPL41, SLC4A2, PCDHB15, GCG, EPHB6, ANTXR1, PCDH18, LOC153684, PAIP2, ROR2, BCAP31, RTN4R, PLK1, DDX11, C1QBP, FOXJ3, BOD1, ANKRD46, RBPJL, TCF12, ADISSP, SFXN3, LKAAEAR1, DIAPH1,
SRGAP1, ACTB, FBXO11, PPP1CB, ZNF280B, PRAME, DEF8, MGC45800, JMJD6, FAM156A, SDF2, LINC02908, RBM7, ARL6IP1, NR1H3, NPAS2, SMYD5, POLR3G, NUS1, ANKRD18A, MRGPRG, ABCC10, INTS8, PINK1, STAM2,
PPRC1, MIR3913-2, ITGA4, STK10, CES3, SRPX, ACBD4, MGC16275, CLDN11, EPAS1, TP53I13, YOD1, FOXA1, FUCA2, MEX3C, WDR70, FAABTP, LOC440117, CDC27, PSMD8, GPR173, SECISBP2L, SLC25A5-AS1, TMEM51, MIR3940,
SGPL1, GNAT1, EPO, RALGDS, CUX1, GINS4, CTSA, COL27A1, GABBR2, PEX5, YLPM1, FAM133B, IGSF22, PLCB1, MIR425, NAPA, TGM2, CD6, NECAB2, MIR4740, NUP153, ROR1, SRSF8, TRAPPC3, TPPP3,
PCTP, LY6K, TSEN54, EIF1, HINT3, API5, SCO1, EPRS1, RUSC2, CILK1, INPPL1, PRRX1, SMG7-AS1, LINC00526, VEGFA, RAB11FIP2, MAGI2, RTN4, FAM241B, SYT17, UTS2B, SPEF1, MIR708, WNT7B, SH3GLB1,
SAAL1, MIR4761, PLAGL2, TP53BP2, SHBG, AGFG1, RGPD8, SPMIP4, MIR4513, MIR200C, SLC9A5, RNF39, MRM2, SLC9C1, MORN3, NBN, SAT1, CFAP52, ATL3, NTMT1, PCDHB14, PAFAH2, HNRNPDL, EXT2, GAA,
FFAR1, KCNK13, KIAA1549L, SNX33, LAMA5, FMNL3, B2M, COPS7B, MTRNR2L1, CDC42SE1, LOC100132356, EIF4E2, MIR3158-1, KDM7A, GTF2H2C_2, DEF6, IQCK, DNER, DHX8, RBPMS, PLPP3, PIEZO1, HSD3B7, ESAM, INPP5K,
ZSCAN12, MBD5, ZNF491, DNMBP, SIGLEC15, ULK3, STX2, LOC283731, LTAP1, AOC2, XKR9, SLIRP, SLAIN2, LIX1, POMK, WWOX, LSM14B, AKR1B15, ELOVL6, CABCOCO1, GRAMD2A, HILPDA, LASP1, ALKBH1, MAML3,
JRK, CCDC42, CREM, SLC61A1, MRPL41, ABCE1, SNORA24, TXNRD1, ZNF274, MUCL3, KCTD12, TXNDC16, SAXO5, COG2, BOLL, ATP6V1B2, CELF1, DDX21, MIPOL1, ZHX1, ULK2, OGFOD2, WRNIP1, DET1, RPL26,
RCBTB1, CCDC47, SLC25A4, CEBPD, MYO1H, NR2F1, MRPS33, INSRR, CRLF3, FKBP10, ZBTB11, LHB, DACT1, CYTH4, GUSBP2, SPP1, COMMD8, LGI4, NOA1, OTUD3, FAF2, ERMP1, MGAT5B, PHTF2, MARF1,
CDK3, XPR1, CHD9, ZNF777, RRAGB, SYNJ2, CRB2, DHRS7, RPP25L, SAMD4A, OMA1, HMGXB3, ACP2, H2AC20, MIR4540, HNRNPA3, UBE2Q1, POLR3A, PLD1, BASP1-AS1, PNOC, SLC9A4, ZNF398, CCDC149, SAMD5,
EIF1B, LPAR1, BAG1, PDE9A, TLCD1, ARAP1, MIR1252, LCTL, SFTPA2, SPAST, RXFP3, ALDH6A1, BBS10, ATF1, LOC100130950, QRICH1, PCDHGB6, CIROZ, KCNH8, CAMTA2, OSCP1, ADPRS, KCND1, ADGRB2, CNTROB,
SNORD36C, LOC100128076, GHR, MIR1287, KLC2, DALRD3, PABPC1L, ZNF737, EXOC5, TBX1, PRKCG, PCBD2, CD22, THBD, PLSCR3, SLC25A24, OARD1, NPHP3, HTR7, GPR75, SLC46A3, SNRPE, NPAT, NUP205, DTWD2,
CCDC140, MMP11, UQCC2, PCDHGA11, FBXO28, CREB3L4, PIERCE1, TRIM3, DCTN2, ZDHHC5, ZNF580, PCDHB12, ARFIP1, NRXN2, CDK13, MLLT11, FBXL19-AS1, ADAM30, MIR630, CRACR2A, GATB, IARS1, MYH16, TIGD4, SLC37A4,
CHCT1, U2AF2, EGR2, ATP1B3, YAF2, LOC150776, DTX4, FAM167B, ZNF22-AS1, ARMC12, HMGA1, PMPCB, RPS20, C20orf203, GDAP2, LTBP2, DYRK2, ZDHHC6, MBLAC2, ATP6V0E1, CENPS, TP53INP2, MIR193A, SOX15, TFAP2C,
ZSWIM6, CYTH3, MIR4767, LOC653486, COG3, SPRYD4, REXO2, UBA6, PTGR1, TSFM, MIR4677, XYLB, PTGER1, ADSL, RNF121, CAMTA1, GPR75-ASB3, CIZ1, TFEB, LYN, TMEM41B, RPL15, ANXA5, LRIG1, F2R,
ANKMY1, POLQ, SMARCD1, GASK1B, TXNDC5, CNNM2, RNF214, FITM2, CCDC144A, ATP6V1D, NIPAL3, CDC20, AQP7P1, B3GLCT, CBX2, FYTTD1, HMGN2, TYMS, PRUNE1, EP300, SPAG8, TTC31, SLC37A1, MKS1, LRATD1,
PACS1, C2CD5, ISY1-RAB43, SPATA17, NSG2, CSRP2, WDR73, NRGN, PTGS2, BRPF3, ZDHHC18, PSTPIP2, PITPNC1, IRAK2, CNMD, ASAP1, UQCR11, ZNF407, CDKN2B, PERM1, TRAPPC5, ROM1, KAZALD1, MRPL34, MISO1,
ACKR3, MYCL, F2RL1, DNMT3A, GBA1LP, TIPARP, DUSP1, SLC16A1, PALM2AKAP2, NKAIN2, DYRK3, HAS2, SLC25A48, CLPB, ZNF778, HCG25, FBXW12, NCBP3, PLEKHA6, FLJ45513, TMEM95, MAP1LC3C, FKBP11, MSC, PCM1,
PRCD, FOXN2, TAMM41, SLC4A9, TBC1D10B, ZFP36L1, CREB1, IGF1R, ERCC4, POLR1F, LDHC, MREG, BARX2, PRKCD, CLGN, TEF, SOS2, CMTM2, LOC648987, MIR100HG, RET, FAM3C, CMTM8, CD276, TSPOAP1,
ALDH7A1, OMP, ARL4A, ADRA2B, LINC01148, MED12L, ETFDH, TBX10, DCTN6, YTHDF1, ELL, FANCF, LIN7B, ENOPH1, GFI1B, ASNSD1, SEC14L1, ZNF613, CD320, ACY1, TDP2, MIR4724, LCAT, TMEM31, RTL8A,
KDELR3, PPM1D, SH3PXD2A, RPL32P3, ERLIN2, KLHL12, GPRASP2, RBBP5, APRT, ZNF462, APOE, TNS3, TREX1, CEMIP2, LOC100505622, TAF6L, TNFRSF9, AHSG, JAK2, ZNF264, IMP3, FAM217B, BCL11B, ADM5, WNT1,
SKIL, ABCA3, SLC25A51, DNM2, EOLA2, STRIP2, GRAMD1C, STPG2, PRIM2, FMC1, FCHO2, SAMD4B, CPED1, COL12A1, TNFRSF13C, EME2, BRAF, FADS1, ANKRD63, ZNF785, COL6A2, CBLL1, THAP2, STAMBPL1, ACTL6A,
HES1, DMTN, KCNF1, PAXBP1, SLC2A8, DDOST, TRADD, STEAP1, LAMTOR2, ITM2B, MCMBP, RCOR3, CARMIL2, DGKA, HOXA5, VPS26A, ARL2-SNX15, MYL12A, PKP4, ORAI1, YBX3, ZEB1, LIPA, PLEKHA3, CIAO1,
MUS81, FHOD1, PPY, ARHGAP12, VPS13D, CDH13, UQCRB, LMO1, POU2AF3, TAF13, DLG4, ST13, DUSP13B, ZC3H10, LSM4, HACD1, SLC33A2, MADCAM1, TNIK, RPAP3, AHCY, MIR4687, AP2A2, S100A14, ATG13,
PSTK, PNRC2, TUT4, UBE2D1, PIP5K1C, MBD3, GUSBP4, SLC30A5, MRPL40, PYGB, TMEM238, PPIA, MROH8, AKAP8L, ABCC4, HGSNAT, UBE4B, MMP10, CARMIL1, LYPD6, TSHR, CDC37L1, LOC100288069, PSMD3, MIR141,
WDR82, IPO13, UBAC2-AS1, IRF2BP2, ZNF562, MOB3A, ANKRD13B, TPTE2P6, DNAJB9, ALDH1A2, DOK2, ADAMTS17, PRP4K, ODAD1, TIPRL, AHSA1, GUCY2EP, SZRD1, GARIN1A, HAUS6, WDR89, CSF3, CUL5, WIF1, MIR1282,
RP9, MIR145, IDUA, CYP3A7, CDC40, UTP25, TUFM, TOPBP1, SNRPC, CYP46A1, TFE3, TTLL1, AFF1, ZNF772, LOX, MLF2, MATN4, PRR14, EPHX1, PSG2, TMEM201, LOC100499194, STK38L, MIR4686, ZNF202,
CFAP58, ELL3, RIOK1, RABIF, SSBP1, CUTA, TMOD4, SLC22A11, MIR3131, FCN3, ETS2, ZMYM3, CXXC1, SIRT4, ZFYVE16, DIRC3, PLCB2, MIR26A1, CGRRF1, RAB8A, MIR3661, NEURL2, BAMBI, CCR10, CEP162,
TEX55, SARS2, PCDHB18P, JADE2, CIAO3, VMA22, MAPK1, LINC00240, WDR38, RERG, MYOCD, PTBP3, RAVER2, KIF1B, CYP20A1, PINX1, UPF1, VIM, MIR375, DAGLA, C1GALT1, CGB7, PLRG1, RIF1, SCARF2,
CA13, HTT, CEP126, RPP30, NFKBIL1, ATP1B1, ATP6V1A, AJM1, ATG101, GGPS1, ZNF20, NPPA-AS1, PARP14, ARK2N, KCNJ6, MIR3158-2, OR2L13, BRAT1, MAGI2-AS3, NT5C, OCRL, TBC1D23, PRRT1, CAGE1, PIGO,
HINT2, EID2B, SLC35B2, CCDC88C, SNAI3, TULP2, ZNF268, AP5S1, TP53I3, NQO2, DPAGT1, PRR5, HS3ST1, DLEU1, KLHL30, KPNA6, NOM1, DLK2, MRPS2, NALF1, NBPF10, SAE1, MCM6, CMKLR1, HDAC10,
CNIH1, TAFA3, FOXO1, ERP29, DEPDC1B, GALT, MOB3B, DEPTOR, POLG2, LYL1, DSEL, RIPOR3, ALCAM, COL20A1, PAIP1, RGS9, NTF3, PRSS56, GALNT4, ANP32B, SNORA84, MC3R, ZNF763, IPO8, MAD2L1,
UIMC1, EIF2B4, ILK, NSA2, LYST, ANKRD6, TRIB1, POP7, KIFAP3, IFIH1, AMZ1, KCNK7, TOR1AIP1, SCARA5, ATP6V1F, ZW10, PSRC1, MIR7-3HG, EXD1, POLR2J3, PCDHGB2, PARP6, TACR1, TPST1, IFNAR2,
H2AC8, PENK, CCDC85A, BIK, TMEM179B, LOC100507501, POU2F1, BBS12, MTFR1, WSCD1, NRBF2, STIP1, ANKRD31, NIT1, TUBG1, ARHGAP26, PDRG1, ZNF761, SLC18A1, KCNT1, HBQ1, BGN, HCN3, MRM1, RICTOR,
LMBR1L, SH2D3A, SAMD1, MICAL2, GALK1, ACER2, MIR130A, AASDHPPT, ZNF346, GUCY1A2, PGBD2, FBXL8, AP3M2, QTRT1, PARM1, LINC01621, MAP2, B3GAT2, CTCF, LOC154761, NMUR1, SRRM4, IRAG1-AS1, KCNB1, MIR1224,
PRELID1, SUFU, PDZD7, MIR191, ARFGAP2, CKLF, NTHL1, NEK1, HMGN3, ANGPT1, PCDHB16, GSS, MAP3K12, EHD2, EPHB2, INPP5E, CTHRC1, EARS2, TMEM121, H2AZ2, FAM43A, SDHC, ESPN, LOC100507373, ARHGAP27,
TTC33, MIR1238, SCAP, RBM19, GNPTAB, FTCDNL1, TCP11, ZNRF2, CTNNA3, SLC38A2, RPL18A, SLC25A38, MANSC1, UNC5CL, CCNL2, SLC26A4, RNF126, SPNS1, TESK1, SP1, DHRS4-AS1, PLCL1, TMEM42, TP53I11, NPPB,
ZNF767P, FUBP1, CYB5D1, IL12B, ALAD, MITD1, GPRASP1, BAIAP2L1, AP1G2, ZC4H2, GSTP1, MINDY1, ETV1, BPGM, CYB561, GALNT16, CEBPB, DPYSL3, LOC285847, HERC6, NHSL1-AS1, ANKLE1, WHRN, SORL1, IER2,
TSSC4, UTP3, BYSL, RPL32, ATAD2, TMEM134, MARCHF5, GGTLC2, HS3ST2, ATL1, LSG1, SLC16A9, CA2, AP4B1, KLHL24, FOXQ1, STK17A, FBXO30, TMEM192, MDM2, CC2D1B, MIR3613, RAB11FIP5, SCGB2A1, GHITM,
SORCS2, ANKRD17, SLC12A3, USB1, WBP4, LPCAT4, MLLT10, MIR3124, SNX15, ADRA2A, LRRC40, C1QC, PIGH, CKAP4, MMP24, KNL1, METTL25B, TPRA1, PFDN4, MIR143, THRB, FZD7, NOTUM, EXD3, GFI1,
GOT2, MOGS, THOC5, DBNDD1, DRD1, EFNA4, TIGD2, PPARG, ALS2CL, CCNE2, RRS1, AJUBA, FRMD6-AS1, ANKRD10, MIR3663, SLC35B1, ACVR1C, TMEM82, TBC1D24, SOST, ITPRIPL2, SNAI2, MIF, LOC91450, FAM111A,
IFI27L2, ZNF212, MESTIT1, IGFBP5, LZIC, DSN1, KCNE1, U2AF1, NAA20, TBC1D14, HSPA2, P4HA1, OSTF1, PHACTR4, YPEL2, DAZAP1, CSTF3, PRICKLE1, DAPK3, PCDHGA7, RAET1K, NPR3, NPR2, CASTOR1, ZNF221,
PSMC3IP, LRRC20, TIPARP-AS1, OS9, ZDHHC1, TEX261, SLC35A1, POLR3E, TRAPPC1, FOXA2, ZNF282, IRGQ, NIPAL1, TNNI2, WNT11, ARL8B, PCGF1, SLFNL1, SSBP3, HOXB5, KISS1R, KCNS3, BEND6, DNM1, SPRYD7,
LAMTOR1, LONP1, TEX264, ANKRD11, CAMK2D, HDAC3, SUSD2, CTBP2, CFAP90, ARL3, ATF6, CHST12, DLL4, SELL, ABCA15P, PAK6, CRYM, FBXO7, MIEN1, RRM2, ZNF449, ACSS2, TAF12, FADS2, IGFBP4,
MOV10, HLCS, TASOR2, COX15, BIRC3, ZNF616, MIR484, GPAT4, NFE2L2, ELF5, NUDT8, NDUFB6, CFL1, ATP7B, SARAF, CETN4P, TPD52L1, MED13, TUBB2A, CACNA1C, RGS4, SMARCC2, HNRNPH3, RBFA, CERCAM,
KCNK15, HCRT, MARCHF7, STX3, MYL6, TNFAIP3, GKN1, P3H1, CD274, POLR3B, MIR942, FYB2, PCDHGA4, DUSP11, YKT6, VPS13C, TAGLN, SLC16A14, SSNA1, DPY19L1, CLDN2, RSPH6A, CORO2B, FLNA, POU2F3,
FAM8A1, H4C4, SH3GL1, NUDT15, FAM234A, SLC2A10, FSCN2, RIT1, MAP3K13, BIRC2, ODC1, PYGO2, RAB24, ATCAY, CCL1, SDC1, BBIP1, EPB41L4A-AS1, LMBR1, MIR1281, DDX6, SMNDC1, TP53BP1, CENPS-CORT, FABP5,
RAB32, CFAP299, EYA4, PSIP1, LOXHD1, RWDD3, INTS1, TLR10, CHST2, PATZ1, MTF1, IKBKE, ANXA4, MIR2861, NIBAN2, H6PD, BCRP2, ZNF354A, WWC1, GADD45B, UBTF, MIR29A, ESPL1, TUBGCP5, GOLPH3L,
LOC100505658, PHC1, DVL1, LOC100130417, ELN, ABCA2, B3GALT4, PPP1R3C, PRPF40A, LOC100132111, FAM225B, THOC2, MIR3618, ACAT1, RNF151, CEACAM3, EPB41L2, NSUN4, DOCK6, SIRT5, SACK1D, RBM4B, CATSPER4, DNLZ, SEC24B-AS1,
BMF, RBM45, ANKRD20A2P, APOBEC1, PRSS12, PIGW, GPR142, S100A16, SS18L1, SLC30A4, MYCBP2, CLCN3, RPS26, MACF1, CCDC59, LRRK2, RAB2B, DGKH, RETREG3, IDE, ARHGAP4, NOP10, GTF3A, ACTR1A, GPR35,
RHOQ, HOXB8, ZNF573, METTL21A, MMAA, HOXC10, NTSR1, P3H2, SLC37A2, NLRX1, MPG, PIGB, LOC286190, HAPLN2, SH3PXD2B, SLC35E4, ULBP3, BCR, C9orf40, MINPP1, PPP4R2, ZNF607, MAT2B, PRPSAP1, SENP3-EIF4A1,
SATL1, NES, MIDN, BATF2, FDXACB1, SYT8, GLTPD2, UBTD2, PXDN, IDH1, SLC25A22, ACTC1, TRIB2, C8G, LDAF1, NHLRC1, SLC25A44, THAP8, KCNIP2, ALG3, MAML2, ROBO3, APP, FAHD2A, PARK7,
H3C6, POGLUT1, L3HYPDH, DPP3, LRRC4C, STAG1, COPZ2, ENOSF1, TCTN3, CLDN1, C1R, TENT5A, PRMT3, IL19, MEAK7, GNAS-AS1, TIMM44, COCH, SLC22A23, PTMA, SLC30A9, CCDC39, GABPB2, TNFRSF10C, MAPKAPK3,
C20orf96, ST6GALNAC2, THAP11, GPR176, PIM1, PTPN6, TATDN1, H4C3, CYP51A1, SLC2A11, TMEM255B, TDRD7, NUP43, MRPL38, ZNF783, BCL2L1, CTIF, AIG1, NMNAT1, TCERG1, SRD5A3, CAB39, HNRNPUL1, SHOC2, LOC401463,
TIMM22, PLCD3, ADAMTS2, LINC00207, C19orf12, CFL1P1, SRCIN1, TBCA, ALPL, ADRA1D, CLEC11A, KCNJ5-AS1, LINC01551, EVI5L, RTCB, FAM215A, PLEKHJ1, IKBIP, SPTB, JMJD7-PLA2G4B, MARCHF2, SEMA3C, POLR1G, GRK5, HEPACAM,
ROMO1, MIR1260B, SF3A3, INKA1, PCSK7, KIF26B, ASAP3, PLEC, PAX3, VPS18, PNISR, FIBP, KRTCAP2, ELK4, ZNF417, USF2, CCDC110, MIX23, MIR449C, APOB, PTPN3, ATP5MC2, DENND4B, HECTD2, CDYL2,
ZSCAN25, KBTBD3, CXCL2, SELENOT, ZNF600, SNORA70, APOA5, UQCC4, DIPK2A, MOB1B, NOMO1, PLXNB3, CSK, ZAR1L, SLC19A1, SLC12A5, MARCHF3, P4HTM, GDF5, H4C2, ASB9P1, SOCS3, ANKLE2, NDUFA6, FAM78B,
QSER1, NABP2, TK1, CHST11, CCDC175, CRY1, MRGPRG-AS1, ESYT2, CREG1, C1orf220, LINC00574, CTSO, TMEM141, TRHDE, MED20, TBC1D21, IL13RA2, DNPH1, IZUMO4, SLC14A2, KIF22, SEC62, STYK1, MRPL17, CORO2A,
IL1RAPL2, CMTM3, PKNOX2, BASP1, MIR769, PAPSS2, LOC100506474, TOMM20L, TMCC3, IFT22, EFNB1, KDELR1, BICD1, MYO7A, RNF216, ZNF691, ABHD14A-ACY1, MIR4784, PCDHA5, LOC283335, CDH24, WBP2, NOC3L, GRB2, MAP4K5,
ASF1A, WASHC4, MIR638, PDCD2, CASP8, DHRS13, IMP4, PRPF38A, KLF7, AP1AR, MED14, RFX3, CTXN1, GALNS, OLFML2A, SIAH2, GBE1, SH3RF3, CEACAM1, MIR3654, DTD1, HTT-AS, SMIM3, PTPRA, DHRS4L1,
CAPN10, TYSND1, COG8, EIF3G, ZNF833P, LRP10, MRGPRX4, TXNRD2, CNOT6L, SDK1, PITPNM1, CD82, LANCL2, MTMR9, SPG7, GFM2, C1orf54, CAAP1, MALL, CT62, SNAR-H, ZBTB33, ZNF788P, TLCD3B, C12orf42,
LOC100132891, MRPL1, ZZZ3, FAM50B, GAL3ST4, CRIM1, SDCCAG8, ELF3, FAM184A, ALK, FGF6, LOC643542, ITM2C, YY1, FKBP7, TRIP10, ITFG1, PITPNA, DOP1A, TLR6, PPP2R5E, MED4, GPC6, PSG3, RPL11,
H3C2, FGF9, TMEFF1, SULF2, MRPS12, SLC29A3, SOX10, SPDYC, MIRLET7BHG, SIK3, CDIPT, M6PR, TMEM60, CALB2, CCDC83, MAN2A1, AXDND1, GLB1L3, MRPL4, DDX47, NR4A1, SGCZ, PRPF38B, JKAMP, CEACAM8,
NCOA2, PTMS, MZT2A, LINC01963, PIK3IP1, THAP10, CIART, GPR37, CDC42EP4, NME1, DIPK1A, RAD51L3-RFFL, PPP4R3B, RAB1B, KRT8P41, PPP1R37, EGLN2, PIM2, FAM216A, PGRMC2, HNRNPF, PPFIA3, RUFY4, TBC1D4, RPS27L,
EID2, IAH1, FLJ36777, TRIOBP, RCCD1, RSF1, PHKB, RGL2, DYNLT5, FIMP1, ADAMTSL2, LIAS, SLC9A7, HIPK3, ITGA8, ZNF485, PTEN, GMIP, RNF7, TMCO4, NEK5, PLK3, IGF2, TMEM219, ADK,
CD58, SPOCD1, EPHB3, MIR4253, GSTM1, CLDN23, GATM, COL8A2, ACCS, NR2C1, MAPK8IP3, TMEM127, CYC1, TBPL1, AQP6, LOC113230, NDUFAF6, LOC646938, GBA1, SSH2, RAI1, STK39, RNF141, TIGD6, RPL36A-HNRNPH2,
MAP7, REEP5, SEPT5-GP1BB, LOC100505549, ZNF839, KCNA7, CCDC90B, ELOA2, EFHD1, DIRAS3, MTFP1, L2HGDH, TAFA2, NPR1, FZD8, AANAT, HEBP2, GRIN3B, STEAP1B, SRF, ALG13, DNAI7, MPZL1, CCDC144BP, LGR6,
PTDSS2, RAB33B, ZBTB7B, PPDPF, PEG10, RAB11FIP3, SIK2, KCND2, ADCK5, PSCA, CHAF1A, TH, CFLAR, UQCRC1, DCLRE1B, MRGPRF, SNAR-I, ASB8, PUM2, ACOT13, TGFA, MRPS34, ANO6, H2AC4, ATM,
SGCE, WNK1, DBIL5P, FANCI, ZNF765, SMPD4, AQP7, MYLK4, SENP3, GATA6, MIR3155A, ADCK1, RINT1, DPH7, PSG5, MYOZ2, UBE2G1, HPD, FBXO43, USH1G, DRC8, PNPLA6, TIGD1, VASP, NME4,
GRK2, EIF4EBP3, H19, AMFR, CEP85, COG1, PCDHB9, NPFF, MIR153-1, FAM131C, SLC16A2, PTPRCAP, CISD3, PLEKHH2, IFT46, YAP1, PPA2, NDE1, TMEM161A, SEPHS2, FHOD3, MIR4695, SLC27A4, RAB3A, VIRMA,
TPI1, SPRY2, TMEM106C, GPER1, ZNF560, RPL6, CYP1B1, NLGN1, TNFAIP8L2-SCNM1, CTDSPL2, WIPF2, CASC2, TTLL4, MEX3B, TAGLN2, MET, COL23A1, GPRC5B, FGF1, MAP2K1, SUGT1, DPP8, LOC728730, ARL6IP6, XXYLT1,
SHC4, SFR1, LPAR2, MIR4514, TRIM14, ABCC5, ATP9A, CD14, HMSD, ZFHX3, EHD4, HIBCH, SNORD36A, ASF1B, ADCY4, LOC100507140, NAA38, LPGAT1, ELAVL3, ZNF594, TBCC, BOLA3, KLHDC8B, MDP1, TUBA1B,
KRR1, ADAMTS5, GMPPA, NARS2, GNPDA1, FGF19, MIR3684, SMIM8, TNFRSF12A, ADORA2B, CDKN2A-AS1, ARTN, EPOR, ABHD15, EIF5B, LETM2, RAPGEF6, STAT4, MGRN1, SGMS1, UBXN1, LINC00472, IL6, DNAI4, LCLAT1,
VTI1A, ZMIZ1, RUVBL2, RP9P, PLPP6, SNX13, LINC00160, DYNC1LI2, KCNH1, ZC3H8, POLR2J4, KLF16, RALB, MIR3651, ZCCHC4, ZNRF1, PLEKHG2, LRCH1, DNAH10, RPN2, PTRHD1, OVCA2, ANXA2P2, AMIGO3, LRRFIP2,
TSC22D2, JAM2, TJP2, TRIM45, GAD1, NOL3, ASB6, MORF4L1, CD8A, NEDD4L, ABT1, COXFA4L2, TMC7, APOL2, MIR3155B, H1-10-AS1, GDAP1L1, TRPC4, ARHGEF40, RHOT2, UBE3D, KIT, HPCAL1, CCDC80, MECOM,
KCTD6, CKLF-CMTM1, GLRA2, ZBTB42, PRICKLE4, EPCIP-AS1, GJC1, MAP3K5, ZNF341, ZNF786, ABHD14A, EML5, ESYT1, SPART-AS1, TTC21B, MMP14, PRAC2, FRK, CENPM, RCVRN, KATNBL1, MIRLET7I, TMEM260, SRSF10, ABI1,
FGF14, WFDC10A, MIR4521, CSPP1, VGLL3, PSMF1, CD55, VMO1, EXOSC8, PHLDB1, TYMSOS, EHBP1L1, PAN2, FRMD3, CCZ1, PIGZ, TEDC1, LOC729970, CDK2AP1, MIR4738, MAP3K20, AKR1B1, LACTB2, TNNT3, ORC1,
PXDC1, TM7SF2, ANGEL1, SERTAD1, TSPAN12, RNF207, INTS14, CREBZF, DDX23, RHOF, SLC39A14, GPR17, PRSS35, CUTC, LOC344967, PSAT1, ZNF114, MED11, TINF2, LIN52, AAAS, MYLIP, WNT7A, MC1R, AKAP5,
RPL38, METTL5, SPOCK1, ARL5C, MIR4690, TBC1D8, ATXN7L3, JADE1, PLXNA2, YBX2, SNORD1C, LOC730101, ZBTB39, N4BP2, TCF21, SLC30A1, TCF7L1, R3HCC1, KCNQ3, HHEX, CEP70, TTYH2, PFKFB4, SLC39A1, MAF,
PCDHGA3, VPS4A, TNFSF12-TNFSF13, SDC2, TRIM46, TAX1BP1, SNAR-C4, NFKB2, DNAJC22, BIVM, RUBCN, FBL, OIP5, C1orf115, ALKAL2, USP21, C16orf95, SRSF9, RAB11A, TTLL11, SNAI1, NCKAP5, TNFRSF21, B4GALT4, PTP4A2,
INSYN2A, LRRK1, LNX2, EPC1, PCDHGC3, HMCN1, POLR2J, ADRM1, PTPN11, ADM, GPR37L1, MC5R, ECI1, CRABP2, PLEKHA2, WDR18, HSD17B6, PARP3, MLLT1, C11orf24, LOC100132352, RAMP1, FNDC4, CYP4V2, YPEL5,
UGT1A5, NDNF, KPTN, HEATR6, LCOR, GMFB, RRBP1, CCS, TMEM221, KIAA1328, MFSD12, ALG10B, ZSWIM4, NEK8, HUNK, SECISBP2, ZMYND10, FLT3LG, PTPN14, GOPC, MMP17, PPM1J, FRG1BP, YWHAG, CCDC127,
OXTR, IL6R, RGPD5, COPZ1, COL6A4P1, MGC72080, AMDHD1, DOC2GP, GAMT, PCDHGB4, CDC25B, DHRS4, SLC39A13, CIMAP3, ACBD7, INPP4B, ZYX, LOC286238, LRP5L, CPEB3, HIC1, IRS1, SCARNA2, APOO, MAPK14,
POLR2C, RND3, PHLDA1, C6orf89, KLHDC9, TGFB1I1, TMEFF2, MIR142, EOGT, PRKAG1, PRNP, SRRM3, PSMA7, LRRC1, LOC100506746, FAM220A, ITGA9, ARSA, PPM1G, MIR148B, DLC1, METTL23, FXR1, ZNF554, TMEM167B,
MON1A, CACYBP, SGTA, TBC1D2, CADM1, PHAX, ZMYM2, GRK4, ZNF674, LINC00229, KRTAP5-10, LOC100128239, HNRNPU, CRYBB2P1, CCDC6, GCFC2, PES1, FNTB, LINC00273, AURKAIP1, HRK, IER3, ZNF593, ZNF843, TMEM128,
PRNT, EXOC2, SBF1, PRKAB1, KIF21A, MND1, MRPL51, DENND1C, SRBD1, MDC1, ISG20L2, INHBE, ALG10, PSMD11, EIF2S1, SCAI, RBM24, SPECC1, SCAF8, WDR62, NDUFA8, NDUFAB1, HEXIM2, RHOC, ZFC3H1,
GADD45G, H3-3B, RDH5, CFLAR-AS1, DAPK2, NEMF, LMOD1, AAA1, CHST7, CERS1, CORO1C, MEG3, SMPDL3A, MIR3074, MIR1181, MS4A15, FERMT2, PRR5-ARHGAP8, PHKG1, MIR3925, NSFL1C, BCL7C, ZFP42, GMPR, FAM66B,
EPHB4, ACTL8, CLEC12B, CPNE2, PIK3AP1, NMRK1, CD59, LINC02716, ZNF3, NTAN1, HROB, BAZ2A, RBPJ, SNX18, HBEGF, OR52A5, LOC100652770, RPL36, HYAL2, NPPC, GFRA1, FRG1, PELO, THEM4, GDPD1,
LIMK2, RPS3A, ST3GAL5, RPL27, RAB13, DUSP5
